Organism: Mus musculus
Source: Enrichr library MGI Mammalian Phenotype 2017
Set type: genes associated with a phenotype

Genes (125):
- Cbfb (core binding factor beta)
- Trmt2a (TRM2 tRNA methyltransferase 2A)
- Cbx5 (chromobox 5)
- Gja1 (gap junction protein, alpha 1)
- Hoxb (homeobox B cluster)
- Mdfi (MyoD family inhibitor)
- Cyp27b1 (cytochrome P450, family 27, subfamily b, polypeptide 1)
- Lfng (LFNG O-fucosylpeptide 3-beta-N-acetylglucosaminyltransferase)
- Hes7 (hes family bHLH transcription factor 7)
- Idua (iduronidase, alpha-L)
- Lmna (lamin A)
- Ptch1 (patched 1)
- Zeb1 (zinc finger E-box binding homeobox 1)
- Tgfb2 (transforming growth factor, beta 2)
- Wdr19 (WD repeat domain 19)
- Pnpt1 (polyribonucleotide nucleotidyltransferase 1)
- Arl4d (ADP-ribosylation factor-like 4D)
- Hoxb8 (homeobox B8)
- Phex (phosphate regulating endopeptidase homolog, X-linked)
- Phc2 (polyhomeotic 2)
- Postn (periostin, osteoblast specific factor)
- Dvl2 (dishevelled segment polarity protein 2)
- Lrrk1 (leucine-rich repeat kinase 1)
- Stac3 (SH3 and cysteine rich domain 3)
- Myf5 (myogenic factor 5)
- Pclaf (PCNA clamp associated factor)
- Efnb1 (ephrin B1)
- Sik3 (SIK family kinase 3)
- Pthlh (parathyroid hormone-like peptide)
- Ca4 (carbonic anhydrase 4)
- Sp7 (Sp7 transcription factor 7)
- Treml1 (triggering receptor expressed on myeloid cells-like 1)
- Six1 (sine oculis-related homeobox 1)
- Prmt7 (protein arginine N-methyltransferase 7)
- Dppa4 (developmental pluripotency associated 4)
- Traf4 (TNF receptor associated factor 4)
- Ostm1 (osteopetrosis associated transmembrane protein 1)
- Ift27 (intraflagellar transport 27)
- Pdgfra (platelet derived growth factor receptor, alpha polypeptide)
- Ccn2 (cellular communication network factor 2)
- Atp7a (ATPase, copper transporting, alpha polypeptide)
- Zic3 (zinc finger protein of the cerebellum 3)
- Psip1 (PC4 and SFRS1 interacting protein 1)
- Chsy1 (chondroitin sulfate synthase 1)
- Nhp2 (NHP2 ribonucleoprotein)
- Itpk1 (inositol 1,3,4-triphosphate 5/6 kinase)
- Dscc1 (DNA replication and sister chromatid cohesion 1)
- Evc (EvC ciliary complex subunit 1)
- Sema3a (sema domain, immunoglobulin domain (Ig), short basic domain, secreted, (semaphorin) 3A)
- Rpgrip1l (Rpgrip1-like)
- Gsc (goosecoid homeobox)
- Nabp2 (nucleic acid binding protein 2)
- Nog (noggin)
- Fgf18 (fibroblast growth factor 18)
- Smpd3 (sphingomyelin phosphodiesterase 3, neutral)
- Hspg2 (perlecan (heparan sulfate proteoglycan 2))
- Hoxc8 (homeobox C8)
- Tm9sf4 (transmembrane 9 superfamily member 4)
- Cdx2 (caudal type homeobox 2)
- Phospho1 (phosphatase, orphan 1)
- Gpc5 (glypican 5)
- Gdf11 (growth differentiation factor 11)
- Pcgf2 (polycomb group ring finger 2)
- Myf6 (myogenic factor 6)
- Fkbp8 (FK506 binding protein 8)
- Zmpste24 (zinc metallopeptidase, STE24)
- Mesp2 (mesoderm posterior 2)
- Fbn1 (fibrillin 1)
- Acvr2b (activin receptor IIB)
- Foxc1 (forkhead box C1)
- Psen1 (presenilin 1)
- Arpc1b (actin related protein 2/3 complex, subunit 1B)
- Nipbl (NIPBL cohesin loading factor)
- Cacna1s (calcium channel, voltage-dependent, L type, alpha 1S subunit)
- Trps1 (transcriptional repressor GATA binding 1)
- Prkab2 (protein kinase, AMP-activated, beta 2 non-catalytic subunit)
- Tent5a (terminal nucleotidyltransferase 5A)
- Acan (aggrecan)
- Pnn (pinin)
- Ror2 (receptor tyrosine kinase-like orphan receptor 2)
- Ryr1 (ryanodine receptor 1, skeletal muscle)
- Bmal1 (basic helix-loop-helix ARNT like 1)
- Arsb (arylsulfatase B)
- Runx2 (runt related transcription factor 2)
- Shh (sonic hedgehog signaling molecule)
- Cdx1 (caudal type homeobox 1)
- Fuz (fuzzy planar cell polarity protein)
- Smad3 (SMAD family member 3)
- Tgm3 (transglutaminase 3, E polypeptide)
- Myog (myogenin)
- Rpl38 (ribosomal protein L38)
- Sox11 (SRY (sex determining region Y)-box 11)
- Tgm6 (transglutaminase 6)
- Twist1 (twist basic helix-loop-helix transcription factor 1)
- Ift80 (intraflagellar transport 80)
- Ihh (Indian hedgehog)
- Nkx3-2 (NK3 homeobox 2)
- Brca2 (breast cancer 2, early onset)
- Tbx18 (T-box18)
- Ift140 (intraflagellar transport 140)
- Hoxb6 (homeobox B6)
- Fgfr1 (fibroblast growth factor receptor 1)
- Spns2 (SPNS lysolipid transporter 2, sphingosine-1-phosphate)
- Hoxa11 (homeobox A11)
- Nxn (nucleoredoxin)
- Hoxa5 (homeobox A5)
- Fras1 (Fraser extracellular matrix complex subunit 1)
- Dph2 (DPH2 homolog)
- Col2a1 (collagen, type II, alpha 1)
- Vangl2 (VANGL planar cell polarity 2)
- Lbr (lamin B receptor)
- Crebbp (CREB binding protein)
- SULT1C3
- Pax1 (paired box 1)
- Fgfr3 (fibroblast growth factor receptor 3)
- Tcf15 (transcription factor 15)
- Dll3 (delta like canonical Notch ligand 3)
- Fgf23 (fibroblast growth factor 23)
- Slc29a1 (solute carrier family 29 (nucleoside transporters), member 1)
- Gnai3 (G protein subunit alpha i3)
- Spopl (speckle-type BTB/POZ protein-like)
- Col1a1 (collagen, type I, alpha 1)
- Pds5a (PDS5 cohesin associated factor A)
- Cdkn1c (cyclin dependent kinase inhibitor 1C)
- Fstl1 (follistatin-like 1)

Gene list: MP:0000150 abnormal rib morphology
